Gene set: WP_SARS_COV_2_B_1_1_7_VARIANT_ANTAGONISES_INNATE_IMMUNE_ACTIVATION
Species: Homo sapiens
Database: MSigDB 2026.2.Hs, WikiPathways
Description: SARS CoV 2 B 1 1 7 variant antagonises innate immune activation
Exact source: WP5116

Members (9):
IFNB1, IKBKE, IRF3, MAVS, RIGI, TBK1, TOMM70, TRAF3, TRAF6
